removal of superoxide radicals
Candida dubliniensis CD36, Gene Ontology annotations

Any process, acting at the cellular level, involved in removing superoxide radicals (O2-) from a cell or organism, e.g. by conversion to dioxygen (O2) and hydrogen peroxide (H2O2).

Identifier: GO:0019430
Synonyms: cellular detoxification of superoxide radicals; removal of O2-; removal of oxygen free radicals
Parent terms: is a superoxide metabolic process; is a cellular oxidant detoxification; part of cellular response to superoxide
Aspect: biological process
Evidence codes: IEA electronic annotation

Genes annotated directly (3):
- SOD3 (Sod3p): acts upstream of or within, IEA
- CCS1 (copper chaperone): acts upstream of or within, IEA
- TRR1 (thioredoxin-disulfide reductase): acts upstream of or within, IEA
